microRNA set: heme transporter activity
Species: Homo sapiens
Database: miEAA, miRPathDB GO Molecular function mature

microRNAs (1):
hsa-miR-888-5p
